Organism: Bos taurus
Source: Gene Ontology annotations
Aspect: biological process
Evidence codes: IBA biological aspect of ancestor; IEA electronic annotation; ISS sequence or structural similarity

Genes annotated directly (6):
- AKT1 (AKT serine/threonine kinase 1): involved in, IEA; ISS
- IFI6 (interferon alpha inducible protein 6): involved in, ISS
- IGF1 (insulin like growth factor 1): involved in, IEA; ISS
- NOL3 (nucleolar protein 3): involved in, IBA; IEA
- PPIF (peptidylprolyl isomerase F): involved in, ISS
- PRELID1 (PRELI domain containing 1): involved in, IEA; ISS

Genes annotated directly: involved in, IEA (4):
- PSMD10 (proteasome 26S subunit, non-ATPase 10)
- BAK1 (BCL2 antagonist/killer 1)
- GPX1 (glutathione peroxidase 1)
- HGF (hepatocyte growth factor)

GO term: negative regulation of release of cytochrome c from mitochondria
Any process that decreases the rate, frequency or extent of release of cytochrome c from mitochondria, the process in which cytochrome c is enabled to move from the mitochondrial intermembrane space into the cytosol, which is an early step in apoptosis and leads to caspase activation.
Identifier: GO:0090201
Parent terms: is a negative regulation of organelle organization; is a regulation of release of cytochrome c from mitochondria; is a negative regulation of apoptotic signaling pathway
Regulates: negatively regulates release of cytochrome c from mitochondria
